# negative regulation of phosphatase activity (GO:0010923)

Organism: Drosophila melanogaster
Source: FlyEnrichr library GO Biological Process GeneRIF
Set type: genes linked to the term through PubMed papers that mention both

Genes (13):
- 192347
- CG3632 (uncharacterized protein)
- Dop2R (Dopamine 2-like receptor)
- dpp (decapentaplegic)
- kay (kayak)
- Mkp3 (Mitogen-activated protein kinase phosphatase 3)
- mop (myopic)
- Pten (Phosphatase and tensin homolog)
- Ptp61F (Protein tyrosine phosphatase 61F)
- puc (puckered)
- raw (raw)
- Sara (Smad anchor for receptor activation)
- tay (tay bridge)
